# TACC2

Organism: Homo sapiens
Source: miEAA, miRTarBase mature

microRNAs (30):
- hsa-miR-4680-5p
- hsa-miR-4708-3p
- hsa-miR-8059
- hsa-miR-4732-3p
- hsa-miR-4700-3p
- hsa-miR-4685-3p
- hsa-miR-3177-5p
- hsa-miR-873-5p
- hsa-miR-4753-5p
- hsa-miR-125b-5p
- hsa-miR-6809-5p
- hsa-miR-4287
- hsa-miR-6867-3p
- hsa-miR-524-5p
- hsa-miR-3922-5p
- hsa-miR-670-5p
- hsa-miR-7113-3p
- hsa-miR-4319
- hsa-miR-335-5p
- hsa-miR-3921
- hsa-miR-4469
- hsa-miR-4653-5p
- hsa-miR-4714-5p
- hsa-miR-1324
- hsa-miR-125a-5p
- hsa-miR-4471
- hsa-miR-581
- hsa-let-7c-3p
- hsa-miR-520d-5p
- hsa-miR-345-3p
